Organism: Homo sapiens
Source: TransmiR v3, literature

Regulated microRNAs, direction not stated (2):
- hsa-mir-449a: feedback loop; PMID 20046097
- hsa-mir-449b: feedback loop; PMID 20046097

Transcription factor: CDK
